Organism: Candida albicans SC5314
Source: Gene Ontology annotations
Aspect: molecular function
Evidence codes: IBA biological aspect of ancestor

Genes annotated directly (1):
- CAALFM_C602030CA (NADHX dehydratase): enables, IBA

GO term: ATP-dependent NAD(P)H-hydrate dehydratase activity
Catalysis of the reaction: (6S)-6beta-hydroxy-1,4,5,6-tetrahydronicotinamide adenine dinucleotide + ATP = ADP + H+ + NAD(P)H + phosphate.
Identifier: GO:0047453
Synonyms: ATP-dependent H(4)NAD(P)OH dehydratase activity; ATP-dependent H4NAD(P)OH dehydratase activity
Parent terms: is a hydro-lyase activity
